Smarcd1 (SWI/SNF related BAF chromatin remodeling complex subunit D1)
Mus musculus, TFLink, small-scale evidence

Targets (2):
- Bmal1 (basic helix-loop-helix ARNT like 1): inferred by curator [TRRUST]; PMID 21725993, 29087512
- G6pc1 (glucose-6-phosphatase catalytic subunit 1): inferred by curator [TRRUST]; PMID 21725993, 29087512
